Organism: Homo sapiens
Source: Human Phenotype Ontology gene annotations

Genes with this phenotype in their diseases (2):
- FDFT1 (farnesyl-diphosphate farnesyltransferase 1): squalene synthase deficiency (OMIM:618156)
- TYRP1 (tyrosinase related protein 1): Skin/Hair/Eye Pigmentation, Variation In, 11 (OMIM:612271)

Further genes annotated to more specific terms (119):
- ABCA2 (ATP binding cassette subfamily A member 2)
- ACD (ACD shelterin complex subunit and telomerase recruitment factor)
- AP3B1 (adaptor related protein complex 3 subunit beta 1)
- AP3D1 (adaptor related protein complex 3 subunit delta 1)
- ATM (ATM serine/threonine kinase)
- ATP10A (ATPase phospholipid transporting 10A (putative))
- ATP7A (ATPase copper transporting alpha)
- BLOC1S3 (biogenesis of lysosomal organelles complex 1 subunit 3)
- BLOC1S5 (biogenesis of lysosomal organelles complex 1 subunit 5)
- BRCC3 (BRCA1/BRCA2-containing complex subunit 3)
- CHN1 (chimerin 1)
- CLCN7 (Cl-/H+ antiporter 7)
- CTC1 (CST telomere replication complex component 1)
- CTNS (cystinosin, lysosomal cystine transporter)
- DCT (dopachrome tautomerase)
- DHCR7 (7-dehydrocholesterol reductase)
- DKC1 (dyskerin pseudouridine synthase 1)
- DPP9 (dipeptidyl peptidase 9)
- DSTYK (dual serine/threonine and tyrosine protein kinase)
- DTNBP1 (dystrobrevin binding protein 1)
- EDN3 (endothelin 3)
- EDNRB (endothelin receptor type B)
- ELN (elastin)
- EPG5 (ectopic P-granules 5 autophagy tethering factor)
- ERCC6 (ERCC excision repair 6, chromatin remodeling factor)
- ERCC8 (ERCC excision repair 8, CSA ubiquitin ligase complex subunit)
- FAS (Fas cell surface death receptor)
- FGFR3 (fibroblast growth factor receptor 3)
- GJB6 (gap junction protein beta 6)
- GNPTAB (N-acetylglucosamine-1-phosphate transferase subunits alpha and beta)
- HLA-DRB1 (major histocompatibility complex, class II, DR beta 1)
- HPS1 (HPS1 biogenesis of lysosomal organelles complex 3 subunit 1)
- HPS3 (HPS3 biogenesis of lysosomal organelles complex 2 subunit 1)
- HPS4 (HPS4 biogenesis of lysosomal organelles complex 3 subunit 2)
- HPS5 (HPS5 biogenesis of lysosomal organelles complex 2 subunit 2)
- HPS6 (HPS6 biogenesis of lysosomal organelles complex 2 subunit 3)
- HRAS (HRas proto-oncogene, GTPase)
- IFT140 (intraflagellar transport 140)
- INSR (insulin receptor)
- IRF4 (interferon regulatory factor 4)
- KANSL1 (KAT8 regulatory NSL complex subunit 1)
- KIT (KIT proto-oncogene, receptor tyrosine kinase)
- KITLG (KIT ligand)
- KRT25 (keratin 25)
- KRT71 (keratin 71)
- KRT74 (keratin 74)
- LAMTOR2 (late endosomal/lysosomal adaptor, MAPK and MTOR activator 2)
- LIPH (lipase H)
- LMNA (lamin A/C)
- LPAR6 (lysophosphatidic acid receptor 6)
- LRMDA (leucine rich melanocyte differentiation associated)
- LRPPRC (leucine rich pentatricopeptide repeat containing)
- LYST (lysosomal trafficking regulator)
- MAFB (MAF bZIP transcription factor B)
- MAGEL2 (MAGE family member L2)
- MC1R (melanocortin 1 receptor)
- MDM2 (MDM2 proto-oncogene)
- MITF (melanocyte inducing transcription factor)
- MLPH (melanophilin)
- MLXIPL (MLX interacting protein like)
- MOGS (mannosyl-oligosaccharide glucosidase)
- MTAP (methylthioadenosine phosphorylase)
- MYO5A (myosin VA)
- NAF1 (nuclear assembly factor 1 ribonucleoprotein)
- NDN (necdin, MAGE family member)
- NHP2 (NHP2 ribonucleoprotein)
- NOP10 (NOP10 ribonucleoprotein)
- NPM1 (nucleophosmin 1)
- OCA2 (OCA2 melanosomal transmembrane protein)
- PADI3 (peptidyl arginine deiminase 3)
- PAH (phenylalanine hydroxylase)
- PARN (poly(A)-specific ribonuclease)
- PAX3 (paired box 3)
- PCSK1 (proprotein convertase subtilisin/kexin type 1)
- PDE4D (phosphodiesterase 4D)
- PEPD (peptidase D)
- PIGN (phosphatidylinositol glycan anchor biosynthesis class N)
- POMC (proopiomelanocortin)
- POT1 (protection of telomeres 1)
- PRKAR1A (protein kinase cAMP-dependent type I regulatory subunit alpha)
- PSMB8 (proteasome 20S subunit beta 8)
- PTPN22 (protein tyrosine phosphatase non-receptor type 22)
- RAB27A (RAB27A, member RAS oncogene family)
- RECQL4 (RecQ like helicase 4)
- RMRP (RNA component of mitochondrial RNA processing endoribonuclease)
- RPA1 (replication protein A1)
- RTEL1 (regulator of telomere elongation helicase 1)
- SALL4 (spalt like transcription factor 4)
- SIM1 (SIM bHLH transcription factor 1)
- SKIC2 (SKI2 subunit of superkiller complex)
- SKIC3 (SKI3 subunit of superkiller complex)
- SLC17A5 (solute carrier family 17 member 5)
- SLC24A5 (solute carrier family 24 member 5)
- SLC45A2 (solute carrier family 45 member 2)
- SLC5A6 (solute carrier family 5 member 6)
- SNAI2 (snail family transcriptional repressor 2)
- SNRPN (small nuclear ribonucleoprotein polypeptide N)
- SOX10 (SRY-box transcription factor 10)
- SPRTN (SprT-like N-terminal domain)
- STN1 (STN1 subunit of CST complex)
- TAFAZZIN (tafazzin, phospholipid-lysophospholipid transacylase)
- TERC (telomerase RNA component)
- TERT (telomerase reverse transcriptase)
- TFAP2A (transcription factor AP-2 alpha)
- TGM3 (transglutaminase 3)
- TINF2 (TERF1 interacting nuclear factor 2)
- TMCO1 (transmembrane and coiled-coil domains 1)
- TP63 (tumor protein p63)
- TTI1 (TELO2 interacting protein 1)
- TYMS (thymidylate synthetase)
- TYR (tyrosinase)
- UBE3A (ubiquitin protein ligase E3A)
- UBR1 (ubiquitin protein ligase E3 component n-recognin 1)
- USB1 (U6 snRNA biogenesis phosphodiesterase 1)
- WRAP53 (WD repeat containing antisense to TP53)
- WRN (WRN RecQ like helicase)
- ZFX (zinc finger protein X-linked)
- ZNF469 (zinc finger protein 469)
- ZNF699 (zinc finger protein 699)

Phenotype: Abnormality of hair pigmentation
An abnormality of hair pigmentation (color).
Identifier: HP:0009887
Synonyms: Abnormality of hair color; Abnormality of hair colour
Parent terms: is a Abnormal hair morphology
Child terms with annotated genes: Premature graying of hair (52); Melanin pigment aggregation in hair shafts (4); White eyebrow (11); White eyelashes (12); Red hair (8); Hypopigmentation of hair (98)
